GO term: positive regulation of mast cell activation
Species: Sus scrofa
Database: Gene Ontology annotations
Description: Any process that activates or increases the frequency, rate, or extent of mast cell activation.
Identifier: GO:0033005
Parent terms: is a positive regulation of leukocyte activation; is a regulation of mast cell activation
Regulates: positively regulates mast cell activation
Child terms with annotated genes: positive regulation of mast cell activation involved in immune response (1)
Aspect: biological process
Evidence codes: IBA biological aspect of ancestor; IEA electronic annotation

Genes annotated directly (2):
- CD226 (CD226 molecule): involved in, IEA
- HAVCR1 (hepatitis A virus cellular receptor 1): involved in, IBA

Further genes annotated to more specific terms (1):
- SPHK2 (sphingosine kinase 2)
